Organism: Homo sapiens
Source: Harmonizome dataset CTD Gene-Chemical Interactions
Set type: chemical
Association: gene-chemical associations by manual literature curation
Measurement: association by literature curation

Genes (12):
- ALOX5 (arachidonate 5-lipoxygenase)
- CASP3 (caspase 3)
- CASP8 (caspase 8)
- HSD11B2 (hydroxysteroid 11-beta dehydrogenase 2)
- MPO (myeloperoxidase)
- PTGS1 (prostaglandin-endoperoxide synthase 1)
- RELA (RELA proto-oncogene, NF-kB subunit)
- SOD1 (superoxide dismutase 1)
- SOD2 (superoxide dismutase 2)
- STAT3 (signal transducer and activator of transcription 3)
- TNF (tumor necrosis factor)
- TNFRSF10B (TNF receptor superfamily member 10b)

Set: 2,3,5-trimethyl-6-(12-hydroxy-5,10-dodecadiynyl)-1,4-benzoquinone
Link: http://ctdbase.org/detail.go?type=chem&acc=C036837
